microRNA set: NONHSAG024318
Species: Homo sapiens
Database: miEAA, NPInter mature

microRNAs (14):
- hsa-miR-491-3p
- hsa-miR-503-3p
- hsa-miR-93-3p
- hsa-miR-670-5p
- hsa-miR-542-3p
- hsa-miR-7-2-3p
- hsa-miR-106b-3p
- hsa-miR-20b-3p
- hsa-miR-652-3p
- hsa-miR-526b-3p
- hsa-miR-106a-3p
- hsa-miR-519d-3p
- hsa-miR-338-3p
- hsa-miR-744-3p
